superficial stratum of PCPD
Mus musculus (genes given as human orthologs), Harmonizome dataset Allen Brain Atlas Adult Mouse Brain Tissue Gene Expression Profiles

Set type: tissue
Association: gene-tissue associations by differential expression of gene across tissues
Measurement: gene expression by in situ hybridization

High expression (1475):
POLG, RYR2, EZH1, SLC7A14, ZKSCAN1, CNNM1, NAA40, VPS13C, PROX1, RBM15, SAFB2, SORBS1, SRSF10, WDR77, EDEM2, MTA1, RANBP6, TNPO2, GPR34, UNC5A, CDC23, UBE2D1, NOP58, DTWD2, BMS1,
ANXA6, RNF169, TRIM44, RPS14, NXT2, CERS6, RPS15A, LRP1B, ADAMTS17, SNRPA1, CTSA, MED17, SEC23IP, CRTC1, KLF13, TRIT1, MAP3K2, TASOR, MED16, VPS13B, EHD1, NT5C1A, PHIP, PPP1CB, NCK1,
BABAM2, SF3A3, SUSD4, NCOA3, THG1L, CRLF1, FAM220A, FBXO21, OGA, PDE4DIP, ACAP2, SPNS2, C1QL2, DRG1, SHISA9, NMT1, IPPK, IFT20, C2CD5, MED13, EPHA7, RASAL2, LRRTM4, UMPS, RNF114,
STX6, CYS1, ZFPM2, CARMIL1, PPFIA2, CSDE1, PPP1R13B, KMT5B, CRY1, PCGF6, PIP4K2C, CLVS2, MGA, GCDH, CHMP3, MAPK1, HDAC1, CDC42BPA, HNRNPM, TRPC6, COX20, ZNF566, MEIOB, YPEL4, VCF1,
TARDBP, GFOD1, RBM12B, DMRTA1, PIP5K1A, FYN, MAZ, GNG10, PRDM5, NSUN7, PITPNM2, KDM4C, TNRC6C, SNTB2, RNF19A, FAM117B, CNOT8, ANXA11, BCL7A, STX2, ZSWIM4, CYP7B1, DHRS7B, LINGO2, BDNF,
GTSF1, H2AZ2, NUP133, TUB, PHRF1, MED25, CBFB, TSC2, GDF1, DSP, ACVR1, RYR1, SLC16A7, OLFM4, RTF2, SLC4A7, CWC27, SKIC8, ACOT13, TNFRSF25, FOXK1, TSSK4, HOXC8, QRICH1, RFX3,
INTS6, ARHGAP20, MSL2, GPD2, SYT17, MFAP3, MIB1, EDC4, TTLL6, SRRT, SACK1C, ORC6, ARSJ, MADD, CHCHD3, MARK2, NARF, ZNF644, SNRPD1, RBM26, TAF1A, MEGF9, HNRNPAB, UBN1, B4GALT4,
MINDY3, FGF17, CREBBP, KCNK6, PLAUR, HDGFL2, USP34, NUCKS1, MTMR12, NPRL3, MTMR1, MAPK3, ISLR2, SYS1, SNX15, TBP, ITGA7, CRYGS, KBTBD7, LCT, UBALD2, NUP214, RAP2B, EME1, TRIM32,
DIMT1, PUS7L, DCPS, MAT2A, NRG2, ARFGAP1, GMPPA, MPHOSPH10, TCP11L2, MAS1, KCNJ3, CUL9, NXPH2, EPN2, XPR1, AUTS2, GNL1, RAB40B, PGAM5, NTNG2, CBX6, ZNF280D, EMG1, FHIP1A, ELMO2,
RALGAPA2, JRKL, SH3GL1, STX5, ZPLD1, CADM2, ABI1, TNIK, EML5, TRIM2, IP6K2, NUDT13, DUSP4, NOTCH1, TAFA2, UBALD1, ZNF592, HEBP1, C1R, TTC28, RASL10A, WDFY1, PPP1R1A, PRDM2, DOCK10,
GLG1, MMD, TDP1, RSL1D1, PLEKHG5, THNSL2, CLOCK, VPS4B, CUL3, COPZ1, CLCN3, TDO2, N4BP1, TRMU, VIRMA, IL1RAP, DHX33, CDH9, TNR, MED13L, DGKI, ZNF646, GATAD2B, FNIP2, RCCD1,
ST6GALNAC3, FAM135B, ZNF106, WASF1, MARK3, GTF2F1, RO60, ZNF597, RFX2, AP3B2, MMD2, SLC25A51, SMAD3, TMEM108, SPATA2, SHPRH, CSF2RA, CSNK1A1, KLHL22, TYK2, TOLLIP, RPL18A, MFN2, SEC24D, WDR64,
SMOC2, ORAI2, TENT4B, KCTD4, PNKP, BAG4, SEC31B, C1orf198, PIK3R2, TTC13, NSD3, MAGI2, SETD3, GLO1, PRDM15, RAPGEF5, XRN1, ZC3H11A, YTHDF1, TXNDC9, ZFTA, TNF, CLP1, NTF3, MXD4,
ELK1, KIAA0232, SMARCA5, CCNL1, PPP4R2, DOT1L, HMBOX1, WNT7B, RPS10, TOB2, CCDC85A, SEMA5A, NOP53, SDCBP, ATP6V1F, ELP2, BRD2, MFSD8, FAM163B, JPH1, AEBP2, FOXRED2, ZC3HAV1, ACTG1, SS18,
POMGNT1, MIB2, MSX2, TMEM243, KMT5A, TOGARAM1, ROGDI, RCC2, FAU, CPOX, MPV17, SP3, MPRIP, GTPBP10, CDKL3, RAB5B, CD8A, BLZF1, UQCC4, UBE2E2, KBTBD2, EXTL2, CIITA, KCNU1, VEGFD,
MED12L, GARRE1, SIPA1L3, ABHD17C, FBXO25, PLEKHM3, RSBN1L, STAG2, MRPS9, RPRD1A, DDX41, GSE1, RAB11FIP2, ELP1, CBFA2T3, DDX21, EHD3, ADAM15, PLK5, CNKSR2, NOC4L, POLR2J, RAB5C, COQ8A, FAABTP,
GPD1, WDR91, LGI1, PPRC1, RNASE11, NUFIP2, KCTD6, LDAH, MS4A2, DIXDC1, FRY, HNRNPH1, GBA2, PTPRA, PRP4K, ZBTB17, HTR4, IQGAP2, TSSK1B, KCTD21, SMARCAD1, SLC6A15, SAP30BP, SYT14, DERL1,
RNASE12, TSGA10, UNC79, PCNX4, ATXN7L2, API5, RRAS2, GLIS3, HAUS5, GET3, ZMAT2, GSPT1, RACK1, DHX32, ANKRD44, ZFP90, SCN8A, RAD52, UBP1, FYCO1, BCLAF1, MVP, ANKS1B, FXR2, FAM216A,
CCDC71L, SIAH1, CAMTA2, UBXN1, LYST, ABCB10, LY6D, CGAS, SIN3B, PXYLP1, ITGAM, CBR4, TIMMDC1, CRMP1, LRFN5, SORT1, ARMCX2, TMEM8B, CFP, PER3, SLC39A6, PSMA1, WDR75, TMEM80, CASP16P,
GALNT17, ZBTB43, CLEC16A, RHOT2, MLLT6, FER, BTAF1, CYC1, PEA15, PARP2, CLK4, NDUFAF3, WFIKKN1, LIN7C, REV1, MTG2, TTC5, KCTD13, SNTG1, OAZ1, RBM10, SCN3B, OR52B2, SKIC3, FHIP2A,
TAB2, GLRX2, PIP5K1B, RPSA, AGO2, KCNJ11, ZEB1, STXBP6, LONRF3, HEY1, TBC1D20, ZNF189, PPAT, ST18, GNG2, RTP1, NHSL1, ITM2B, OR10P1, OR6K2, NCOR1, DUSP12, RPS26, DUSP7, RLF,
ARHGAP21, EID1, ZC3H3, PSMB2, R3HDM4, CACNA1E, SESTD1, WAC, ELL, SIM2, PLEKHA2, NUMBL, WDR13, PUM2, TFIP11, AGO1, SFMBT1, SLC12A6, AK5, ARCN1, NOL4L, METTL8, SLC25A42, MTR, MCM6,
NFIX, RNF34, TIA1, GRIN2A, ECD, LHFPL2, ZEB2, NOB1, FREY1, STK11, TNKS2, SLITRK3, PPP1R26, SFI1, USP13, ENOPH1, SAR1A, OR2T1, TRIM11, ZHX3, NR2C2, HECTD4, TOP1, EVC, DKC1,
FAM114A2, DUSP19, YIPF3, MYNN, ARID4A, NME6, USF2, FBXW11, ZNF668, COG4, NR2C2AP, AKT3, SLC29A4, DPM1, PPP6R1, C8A, ZFP1, UBQLN4, SREK1, ACBD7, CDK4, ZBTB25, NPY1R, EXOC3, TRAPPC11,
DNAJC14, MROH6, SERPINB8, LONP1, CFL2, NCAPD3, MOB3A, C1orf210, ZNF565, HDAC10, MCL1, PRR29, MTDH, MAU2, SLC26A4, YTHDC1, KCTD5, RIC1, H2AC4, PCDHA13, SYN3, CZIB, SEC11A, EPOR, EHMT1,
POLR3GL, ARHGAP39, NFIA, MAK16, MED14, POLR3E, MICALL1, THOC2, SYNGAP1, TIMM23, MEX3D, XPA, AQP3, GPN1, ATP4B, C6orf62, PTPN21, DAPK1, RPE65, C11orf68, SUZ12, CCBE1, TMED9, SPSB1, CTDSP2,
SLC38A5, TCEANC2, ATP13A1, PDS5A, CLSTN2, PSMF1, ARL6IP1, DCAKD, BCL2L13, VPS45, ADCY1, FAM161B, FAM110B, DSCAML1, KLHL41, GYPC, KDM6B, PCDHB8, CCDC66, NEK8, VPS16, MAPK7, TGIF2, NCALD, TMEM150A,
TMC1, SERINC4, SMAD4, SLC25A27, NFATC2, GABRA5, PAQR9, YIPF1, SLC25A23, LMX1A, CDON, SHKBP1, MICAL2, KLHL28, JDP2, ZDHHC24, SHLD2, KATNA1, HAGH, TRMT13, NFIB, SH3YL1, BBX, KLHL9, VPS26B,
MSL1, NUP93, PORCN, UGGT2, NADK, PCMTD2, SPATA25, TFF1, TOR1A, AMER3, RNF141, FBXO34, NASP, GGT7, CMTM2, CNOT9, PCCB, RB1CC1, ARPC1A, ZNF18, HEATR5B, RPL22, TTYH3, RPTOR, RIIAD1,
H2BC4, RICTOR, SAMM50, CNRIP1, CTTN, ATP5MK, RPS17, LSM11, P4HA1, STX12, ANKMY1, SNRNP40, ANKRD45, CALU, PABIR1, NUP85, EMSY, CRKL, NUMA1, RPL4, RHBDL1, STOX2, ROBO2, TMEM59L, SPATA3,
SSRP1, SYNE4, FOXO1, RPL23, PTPN11, AGBL1, PHF21A, PTPRJ, LRCH2, ASAP2, ZNF512B, SHROOM4, NUDT3, LRATD2, FAM133B, PRR14, MRE11, MMP17, DNAJC17, C19orf18, PFAS, RNF126, KRT5, NCBP2, MLYCD,
HERC2, MLF2, UVSSA, OR51E1, CACNA1H, ZNF335, NR3C2, IL1R1, THBS3, DUS3L, TRIAP1, SLC66A2, VPS13A, TOR2A, SBF1, SIGLEC10, TRIM55, CROCC, ARHGEF25, PCDHGA4, AHDC1, GTF2A1, LOC100506944, CNEP1R1, SKIC2,
INTS14, BRD10, TTC36, CXXC4, NME7, ZMYM2, RNF166, CDH8, RMC1, VPS35, INTS12, C11orf52, PCDH19, HABP2, RBM22, CYTH1, FABP4, PLCG1, RBM41, UXS1, SNAP23, H2AZ1, MMP16, KAT6A, ZNF707,
RPL10, CD2AP, MRTFA, METTL9, CCDC47, SLC25A16, KCNJ6, OR1D2, MORN2, OR2V2, ZNF436, ZBTB39, ZNF704, SRCAP, MICOS13, GPC2, PYGB, TJP1, SRSF1, TVP23A, CPSF6, ZSWIM8, HSPA2, PPP6R2, KEL,
TRRAP, SF3B3, SYCP1, MYEF2, GTPBP1, EP400, DCAF13, TOE1, SGSM2, B3GNT2, MTHFD1, MORF4L1, DDX18, RPS6KB1, SEPTIN5, AMBRA1, PPP1R16B, AGAP2, TELO2, NET1, LENG1, RPS3, CPLANE2, CRX, VGLL2,
NDUFS4, MLLT3, GARIN1B, YRDC, METTL5, NUBPL, MYO3B, SFSWAP, SERPINF2, PARP6, SCNN1A, LGALSL, FERRY3, GPR160, SEZ6L, ANAPC1, TMEM150C, ITCH, ZNF382, FSIP1, COX7A2L, C14orf119, DOHH, GTF2E1, RGS7BP,
FOXJ2, C7orf25, PPIF, SNX2, CHCHD1, PSCA, MRGBP, INTS10, RELCH, ZNF235, PSMB10, CYP11A1, ANKS6, IGHMBP2, METTL2A, JMJD1C, RFC1, NAA35, MIER3, EIF3C, COXFA4L2, KMT2C, SF3B1, GRPEL2, ZBTB16,
IFNB1, RBBP5, PTCHD4, DLG3, MATCAP1, SYF2, PPP2R2D, TMTC2, MPV17L, EEF1AKMT2, NAA25, DNAL4, POLDIP3, NUP188, ZBTB20, HNRNPL, CSNK1G1, LRATD1, ABCE1, UBQLNL, BRK1, EYA3, MFSD2B, MRPL30, VPS33A,
TXN2, FLCN, LBX1, TSEN2, DFFB, SUN1, BRAP, RWDD4, FABP1, PI16, NOP2, H2BC17, TRERF1, CCDC51, TUBGCP5, BDP1, CRAMP1, SYT7, PCDHGA5, TIMM13, GPBP1, TRMT2A, SOWAHA, OTUB2, BRIX1,
VWA3B, THYN1, LOC101929469, GRAMD2A, DGKA, RNF14, DPH1, ANKH, KLHL32, CBX5, SCN3A, RPL17, KSR1, TMEM38A, DPP9, SH3RF2, POLR2A, NEURL1, SDCCAG8, YOD1, RPL13, PBRM1, FOXN4, SOBP, CPB1,
ZC3H4, ST7, BLVRB, ERMP1, LRP6, TIMM21, TNFAIP2, TANC2, TUBGCP2, SMARCD1, RPS6KA2, PROP1, KLHL2, NR1I2, CSTF2T, TRUB1, GPC4, ANK3, HNRNPDL, NADSYN1, SNX4, ORAI1, BZW1, CHN1, LUC7L2,
KIF26B, ZNF407, IRS2, CHID1, PLPPR1, HCFC2, BCL11B, RAP2A, KDM2B, C1orf21, PKD2, PPP1R3B, NLN, BRAF, RETREG2, TBC1D22A, MTCH1, PABPC1, RILP, SMARCD2, MTA2, MID1, MAPKBP1, MAP7D3, STAG1,
SEMA4C, PFKFB1, NFKBIL1, MATR3, CBFA2T2, SEC16B, MECP2, PYGO1, JAZF1, C8orf34, KIF1C, IFT122, FSAF1, COLGALT2, PCDHGB4, FYB1, EFHB, XRN2, KLHL3, TLK2, CNOT6L, PAN3, UCMA, HEATR3, SIPA1L2,
POLD3, EIF3E, PPP3CA, DAGLA, CDK7, DPF3, SEPTIN2, RCHY1, MTFR1L, SEPHS2, MRPS15, NRN1, ADGRD1, RMND5A, GTF3C1, SENP3, FBXL14, TEPSIN, SLC25A40, ZNF286A, SPX, RNF10, PCDH20, MBD2, CDADC1,
MAP2K4, TNFRSF18, NUDT11, AMT, BOD1, NUP62, METTL23, CBLB, PIGS, CCDC90B, TAF15, FST, EGLN1, SLC22A1, FUCA1, CBLIF, GAREM1, SYBU, TANC1, CCAR2, PLPPR5, PSME3, CTR9, LATS1, ATP6V0E2,
PTP4A1, GPR12, PPP2R5D, PCDH8, DCLRE1C, B9D2, FARSA, RB1, HNRNPC, TIAL1, TNKS, CHORDC1, NEUROD2, SND1, NRN1L, PTPRO, MRPL3, TAFA3, PCDHA3, MMP10, FKBP15, MAP3K4, DAPP1, MSH3, CDC26,
PDZD11, KLF3, CDC42EP4, PPP4R3B, CPSF7, HVCN1, FAT4, EIF4B, DAB1, TESMIN, WEE1, NEUROG2, RNF207, ADCY2, RFX6, SRI, DHX35, RPL27A, NIFK, IL7R, SWSAP1, BPTF, IK, MRI1, RNF112,
DACT1, CNPY3, RTCB, MGAT4B, ARF1, CACNG8, ALG3, GPRIN1, MAGEA11, EIF3H, HMG20A, FMN2, TNNT2, OR1Q1, ZPR1, SPG21, TEN1, RTP2, PLA2G2F, DCUN1D5, PCIF1, RFC2, SH3BP5, BTBD2, NDC1,
EXOSC10, SERTAD4, GNL3, SUMO2, CEMIP, SLIT3, ARL5B, SYCP2, TAF11, RINT1, RNF182, MPDZ, TPPP2, GID4, IFI44L, GPR50, CACFD1, ERC1, MRPL1, ABHD13, ANKRD22, PPP3CC, USP39, LENG9, CHODL,
MED24, INPP5J, CCAR1, IFT57, DGKH, PKIA, XRCC4, EYA1, TAB1, CHST15, PALM, RCOR2, BTBD3, KATNAL1, POLR3B, KCNK10, NCOR2, PCK1, EIF4E3, ZHX2, C11orf96, CAMK2B, PLPPR4, CHST1, GSKIP,
UBAC1, PPP2R2C, VHL, INSYN1, NIT1, C21orf91, FAM76A, IFITM5, TMEM116, TSPYL1, GREM1, SLC39A2, SSNA1, DLX4, DDIT4, FBXL18, IFT70B, FUBP3, SMC2, KIF2C, MTMR3, FLAD1, SYNRG, RIT1, CPD,
RAB3IP, CXCL12, TRPM3, C2orf76, DHX29, THAP11, CNIH4, SHISA7, RAB8A, HEPACAM2, C2CD4C, CCDC43, TRIM39, GLCCI1, RPS27A, ZNF558, ABCC8, GPKOW, C9orf85, YTHDC2, SPEM1, MPP2, KIF3B, PRDM10, PPP1R21,
PSD, CLN6, FPGS, YEATS4, ZNF146, BRPF1, DNASE1, GPR137C, ZNF277, WIPF2, RCL1, MYLK3, NBR1, TM4SF5, GLIPR2, FAM221A, SPATA13, TUBGCP6, RPS18, COPS7A, SMARCAL1, NOXRED1, SYNCRIP, NSF, DNAJA4,
TXLNB, BAZ1B, NOTO, RAPGEF6, SIRAL2, PWWP2B, TCHP, PPP6R3, FBXO41, ANKRD42, OR6N1, CXorf65, AOC2, ASRGL1, USF1, LALBA, MGAT3, PPIL6, PLA2G5, PLEKHM2, ZC3H7B, ROCK1, TRMT61A, ACTBL2, PISD,
UTP14C, GATB, MAGEE2, ZWILCH, SLC20A2, WDR25, KDM7A, DIS3, LIPH, KANSL1L, MIMS2, NSMCE3, PHF5A, CDKL1, LY86, RIPK2, FCRL1, METTL1, ATP13A3, TADA1, EXOC6, CFLAR, FBXW5, LMCD1, KPNA4,
OR7A17, PCSK5, TNFAIP6, SOS2, NCK2, FASTKD3, SLC7A6, TNC, CORO2B, DEUP1, PRM3, STK32C, OBP2B, SH2D5, JAKMIP2, MFSD11, HSF1, CNNM2, PIAS2, SPTBN1, USP12, TTLL11, TMEM231, GMPR2, TMTC1,
GML, PMPCA, ATP23, TPST1, ITPRIPL2, CLK3, SERTM1, WIPI1, GFRA4, DNASE1L2, NVL, RPL26, WIZ, BOP1, SLC44A5, SYNPR, PPM1H, EIF3M, LIN37, KMT2E, FASTKD1, TEX9, MLLT10, CCDC9B, SRP68,
ENDOV, PREB, PIK3CB, DHX40, ARFGAP2, KCNK4, FAM219B, HNRNPK, PAGR1, ADGB, SLC30A2, FAM81B, NSD2, PCDHGA1, PRMT7, ERCC6L2, MTERF3, TIMM44, DYNLT1, DCX, ARHGAP17, ATP2B3, TRIM40, AVPR2, TRIP13,
SSBP3, FLVCR1, PCDHGB2, TOX4, ZNF711, CPSF1, LY6G5B, ADAMTSL1, TMEM68, STON1, RAB8B, ORC2, SKI, DGKE, LMNB2, ME3, VPS36, ATP2B1, ZMYND19, DYRK1B, NEU1, KCTD16, CARNMT1, SPATA2L, NT5E

Low expression (152):
SLC44A4, TSHZ2, FOXD1, STAC2, NELFE, NTRK2, SEZ6L2, SULT4A1, HSP90AB1, FAM234A, CASKIN2, CCN2, CDS1, PDE3B, CMC2, RASSF7, SPOCK1, PLET1, IMPA2, SHH, TMEM240, LGMN, OMG, ELOC, KRT7,
KRT26, NMUR2, VPS37A, RUSC2, MT-ND3, HOXD8, NAA16, SNX5, SMPD1, CCDC78, VPREB3, GABRA6, CFAP263, SDF2, RUNX1, KCNK13, ARL11, AADAC, SLC30A9, TMEM97, PLLP, SSPOP, DNAJB12, SACK1H, VAT1L,
LDOC1, SLC5A11, HIP1, FBRS, MCOLN3, STMN2, TXN, CDHR2, BLM, MCRIP2, MMRN2, ARHGAP26, MAP2K2, CNTFR, APBB1, COL4A4, RIPPLY3, ATP6V1C1, APP, SPOCK2, PTN, ARMC12, C12orf60, DAD1, HDLBP,
CPE, TSC22D1, LANCL1, ENPP2, SNRPD2, CATSPERG, IFNAR1, ESS2, TMEM94, GNG11, TRIQK, NDUFA6, BLTP3A, CLCN6, EPB41L3, CLEC1B, SLC16A4, ASIC1, EIF2B3, BNIP3, DLK1, ETV6, SPACA4, DNAI3, QPRT,
RAB9A, DTNBP1, C14orf180, TRIM66, NUDCD3, EPB42, CHGA, LPAR5, ROPN1L, PATZ1, POLR3C, FLYWCH2, FUCA2, GRIA4, ACTA1, NAP1L2, DLX1, MOS, STXBP1, TRPC4AP, TMCC2, CDC34, STX1B, SEPTIN14, KARS1,
RFXANK, SPG11, RAB7A, CD200R1, ARL4A, CST5, BAG2, CTSK, LMTK3, FGF8, RNF130, TIMM22, CLU, COMTD1, NR4A2, EFHD2, DMAC2, BSG, FKBP6, HSPA4L, GOT1, SYPL1, TENT5D, RSPO4, COX6B1,
WASHC1, CRYBB1
